# HDAC8 (histone deacetylase 8)

Organism: Homo sapiens
Source: GTRD 20.06
Method: at least one ChIP-seq meta-cluster of the factor in the promoter, -1000 to +100 bp from the transcription start site

Bound genes (182):
LINC02985, DHRS13, ENSG00000230910, BRWD1, RNF220, USP48, POLE4, SEH1L, SQSTM1, RBM33, PDCD5, ENSG00000236153, ANO10, ABHD5, UTP11, ENSG00000237753, PEMT, ZFYVE1, TSLIG1, TULP2, CDK5RAP2, BMP8B, LINC01547, TMED1, FBXO30,
ZNF511, ENSG00000125514, ENSG00000267905, AC009403.2, TRMT2A, EBAG9, SEC14L1, LINC01732, DNLZ, ENSG00000258186, REPIN1, LINC03016, AKR1A1, RAB4A, SYF2, SMG1P3, LEPROTL1, MAP2K7, ENSG00000251279, MAZ, SFT2D2, MIR7-3HG, SYNJ1, TBX6, ENSG00000259899,
NUMBL, MACROH2A1, IBA57-DT, LOC93429, DNM1, ENSG00000235494, CCDC106, TRAPPC10, JMJD1C, RBM33-DT, MCRS1, POMGNT2, PNMT, SRCAP-AS1, ZSCAN31, ENO1, DPH6-DT, PRPF40B, ENSG00000254275, NAGLU, LINC01635, LSM10, PIGL, LINC01056, YPEL1,
SH2D2A, HNRNPH1, ARF1, TMEM245, HIPK2, ARHGDIA, TNFRSF1B, SRCAP, PCBP1-AS1, BRME1, SLC25A6, MIR1205, PIGP, GPR176-DT, VSIG10L, SMPD4BP, AC010336.1, BEST1, NUDT18, MPC1, OPLAH, DPH6, ZNF511-PRAP1, RANBP1, PARP12,
TMEM131L, TMEM204, XPOT, ENSG00000266929, C19orf38, EPM2A-DT, SLC20A1, SLX9, FAH, CCDC137, PTMA, GPR176, IBA57, IGFL2-AS1, ECE1, DHX40, STRIP1, IL23A, GAREM2, UBE3C, TBXAS1, AIMP2, NDC1, FHL2, SYPL1,
Y_RNA, UBE2E3, RBBP4, NETO2, SCO2, LIN9, TUBGCP2, SNX27, ENSG00000255568, MIR7-3, RAB4A-AS1, SUMO2, DNAJC11, HTR5A, FAM53A, CC2D1A, WDR81, RIN3, TBC1D13, AL139286.2, RHOT2, NDUFAB1, DUSP28, QSOX1, ZNF581,
HLCS-AS1, ATF7IP2, MIR4766, ANKRD65, PTTG1IP, KHSRP, VPS51, ENSG00000260156, ZNF775, AGO3, BANCR, IRF2BP2, FOXK2, PMS2, MZT2A, SNHG20, ZNF580, ANKMY1, GTF2IRD1, ADGRB3, AC009139.1, BCL7C, DGCR2, CPNE2, CCDC136,
LINC02983, AC009133.4, CMTM3, ASAP3, ENSG00000260281, KEAP1, AC026691.1
